Organism: Homo sapiens
Source: Enrichr library Rare Diseases AutoRIF ARCHS4 Predictions
Set type: genes associated with a disease
Resource: https://amp.pharm.mssm.edu/geneshot/

Genes (200):
BCL2L2, SULT4A1, SLC25A23, GPRC5B, FAIM2, FAM131B, KCNT1, CNTNAP1, RBFOX1, ATP2B2, CTIF, WBP2, KCNA2, CLIP3, PAQR6, KIF3C, SYT1, PPP3R1, PLEKHB1, CEND1, CABP1, TOLLIP, B3GAT1, CPNE6, DLG4,
TMEM59L, ATP9A, ARNT2, SNAP25, KCNQ2, CCK, APLP1, SV2B, PPP2R2C, NAPB, LYNX1, LMTK3, SYT7, RIMS3, RP5-1187M17.10, KCNS1, NCS1, ABR, SCN4B, CAMK2B, SPRYD3, ADCY1, KCNJ9, CADM3, SPTAN1,
NDRG2, HCN2, SCN2B, SEPTIN5, SCN1B, HPCA, RPH3A, JPH3, TPPP, SYN1, MAPK8IP1, RASGRF1, SLC17A7, SCAMP5, CALM3, CAMKK2, GAS7, ASPNAT, CAMK2N1, GABRD, SNPH, PHYHIP, MTURN, PPFIA4, TMEM151B,
PCDHGC5, BSN, KNDC1, CAMTA2, TP53INP2, IQSEC3, PACSIN1, NXPH3, NGEF, SEPTIN4, CLIP2, ATP1A2, SLC1A2, SLC12A5, DDN, DIRAS2, PKD1, CLSTN3, KIF1A, SYNGR1, KIAA0513, PNMA8B, DIRAS1, SRCIN1, NPTXR,
SPTBN4, RUSC2, MAPT, CPLX2, PRKCE, SYN2, SLC6A7, RAB6B, YWHAH, NRXN2, FAM163B, VSNL1, DLGAP1, UNC5A, TEF, PITPNM3, RAB3A, ABCA2, SNAP91, ATP1A3, VAMP2, KCNH3, ADORA1, GRIN2A, NDRG4,
PSD, KCNC1, SLC22A17, CALM1, CPLX1, MTSS2, CAMK2A, MAPRE3, TOM1L2, KCNC3, CASKIN1, AGAP2, HPCAL4, RAP1GAP, NFASC, ATP6V0A1, PLEKHM2, DNAJC6, EPB41L3, MAPK8IP3, STXBP1, SLC8A2, PDZD4, SLC6A17, RUNDC3A,
ATP2B3, ADAM11, FBXL16, ADGRB2, GNAO1, TMOD2, SYP, BRSK1, CHN1, KIF5A, NCDN, THRA, MAP1A, DNM1, DOCK3, AGAP3, PIP5K1C, OLFM1, RAPGEF4, GABRA1, IGSF8, CA11, PRKAR1B, ACAP3, PHF24,
EPB41L1, STX1B, SIRPA, SNCB, KCNJ4, MCF2L, ARHGEF25, AK5, CHD5, IDS, APBA1, GRIN1, CHRM1, UNC13A, FAM168A, SLC6A1, MAP3K10, NRGN, CDK5R2, TUBB4A, GABBR1, DNAJB2, GDI1, LGI3, MAPK8IP2

Gene list: Hemiplegic migraine
